GO term: transition metal ion binding
Species: Caenorhabditis elegans
Database: Gene Ontology annotations
Description: Binding to a transition metal ions; a transition metal is an element whose atom has an incomplete d-subshell of extranuclear electrons, or which gives rise to a cation or cations with an incomplete d-subshell. Transition metals often have more than one valency state. Biologically relevant transition metals include vanadium, manganese, iron, copper, cobalt, nickel, molybdenum and silver.
Identifier: GO:0046914
Parent terms: is a metal ion binding
Child terms with annotated genes: iron ion binding (123); copper ion binding (15); zinc ion binding (578); nickel cation binding (1); manganese ion binding (20); molybdenum ion binding (5); cadmium ion binding (2)
Aspect: molecular function
Further genes annotated only to more specific terms: 738
Evidence codes: IEA electronic annotation

Genes annotated directly (1):
- apl-1 (Amyloid-beta-like protein): enables, IEA
